Organism: Saccharomyces cerevisiae S288C
Source: Saccharomyces Genome Database phenotype annotations

Genes whose perturbation gives this phenotype (224):
- ACK1: null, homozygous diploid, systematic mutation set PMID:24360837
- AFG3 (AAA family ATPase AFG3): null, systematic mutation set, increased sensitivity to the lowest observed adverse effect level (LOAEL) of HCl relative to wt PMID:32670247
- AGP2: null, systematic mutation set, increased sensitivity to the IC25 concentration of HCl relative to wt PMID:32670247
- ALG3: null, homozygous diploid, systematic mutation set PMID:24360837; null, systematic mutation set, increased sensitivity to the IC25 concentration of HCl relative to wt PMID:32670247
- ALG5: null, homozygous diploid, systematic mutation set PMID:24360837
- ALG6: null, homozygous diploid, systematic mutation set PMID:24360837; null, systematic mutation set, increased sensitivity to the IC25 concentration of HCl relative to wt PMID:32670247
- ALG8: null, homozygous diploid, systematic mutation set PMID:24360837; null, systematic mutation set, increased sensitivity to the IC25 concentration of HCl relative to wt PMID:32670247
- ALR1: null, heterozygous diploid, systematic mutation set PMID:24360837
- API2: null, heterozygous diploid, systematic mutation set PMID:24360837; null, homozygous diploid, systematic mutation set PMID:24360837
- AQR1: null, systematic mutation set, increased sensitivity to the IC25 concentration of HCl relative to wt PMID:32670247
- ARO1 (pentafunctional protein ARO1p): null, homozygous diploid, systematic mutation set PMID:24360837; null, systematic mutation set, increased sensitivity to the IC25 concentration of HCl relative to wt PMID:32670247
- ARO2: null, homozygous diploid, systematic mutation set PMID:24360837; null, systematic mutation set, increased sensitivity to the IC25 concentration of HCl relative to wt PMID:32670247
- ARO4: null, homozygous diploid, systematic mutation set PMID:24360837
- ATG4: null, systematic mutation set, increased sensitivity to the lowest observed adverse effect level (LOAEL) of HCl relative to wt PMID:32670247
- BCK1: null, homozygous diploid, systematic mutation set PMID:24360837; null, systematic mutation set, increased sensitivity to the lowest observed adverse effect level (LOAEL) of HCl relative to wt PMID:32670247
- BCK2: null, homozygous diploid, systematic mutation set PMID:24360837
- BEM1: null, systematic mutation set, increased sensitivity to the lowest observed adverse effect level (LOAEL) of HCl relative to wt PMID:32670247
- BIG1: null, heterozygous diploid, systematic mutation set PMID:24360837
- BOL2: null, systematic mutation set, increased sensitivity to the IC25 concentration of HCl relative to wt PMID:32670247
- BRO1: null, homozygous diploid, systematic mutation set PMID:24360837; null, systematic mutation set, increased sensitivity to the IC25 concentration of HCl relative to wt PMID:32670247
- BRP1: null, homozygous diploid, systematic mutation set PMID:24360837; null, systematic mutation set, increased sensitivity to the IC25 concentration of HCl relative to wt PMID:32670247
- BTS1: null, homozygous diploid, systematic mutation set PMID:24360837
- BUD23: null, systematic mutation set, increased sensitivity to the IC25 concentration of HCl relative to wt PMID:32670247
- BUD25: null, systematic mutation set, increased sensitivity to the IC25 concentration of HCl relative to wt PMID:32670247
- BUR2: null, systematic mutation set, increased sensitivity to the IC25 concentration of HCl relative to wt PMID:32670247
- CAX4: null, systematic mutation set, increased sensitivity to the lowest observed adverse effect level (LOAEL) of HCl relative to wt PMID:32670247
- CBP2: null, systematic mutation set, increased sensitivity to the lowest observed adverse effect level (LOAEL) of HCl relative to wt PMID:32670247
- CCH1: null, homozygous diploid, systematic mutation set PMID:24360837; null, systematic mutation set, increased sensitivity to the lowest observed adverse effect level (LOAEL) of HCl relative to wt PMID:32670247
- CCR4: null, homozygous diploid, systematic mutation set PMID:24360837; null, systematic mutation set, increased sensitivity to the lowest observed adverse effect level (LOAEL) of HCl relative to wt PMID:32670247
- CCW12: null, heterozygous diploid, systematic mutation set PMID:24360837
- CCW14 (Ccw14p): null, heterozygous diploid, systematic mutation set PMID:24360837
- CDC40: null, systematic mutation set, increased sensitivity to the IC25 concentration of HCl relative to wt PMID:32670247
- CDC50: null, systematic mutation set, increased sensitivity to the IC25 concentration of HCl relative to wt PMID:32670247
- CHC1: null, systematic mutation set, increased sensitivity to the lowest observed adverse effect level (LOAEL) of HCl relative to wt PMID:32670247
- CHO1 (CDP-diacylglycerol-serine O-phosphatidyltransferase): null, systematic mutation set, increased sensitivity to the IC25 concentration of HCl relative to wt PMID:32670247
- CLC1: null, systematic mutation set, increased sensitivity to the lowest observed adverse effect level (LOAEL) of HCl relative to wt PMID:32670247
- CNB1: null, homozygous diploid, systematic mutation set PMID:24360837; null, systematic mutation set, increased sensitivity to the IC25 concentration of HCl relative to wt PMID:32670247
- COG1: null, systematic mutation set, increased sensitivity to the lowest observed adverse effect level (LOAEL) of HCl relative to wt PMID:32670247
- COX10: null, systematic mutation set, increased sensitivity to the lowest observed adverse effect level (LOAEL) of HCl relative to wt PMID:32670247
- CSF1: null, systematic mutation set, increased sensitivity to the lowest observed adverse effect level (LOAEL) of HCl relative to wt PMID:32670247
- CSG2: null, homozygous diploid, systematic mutation set PMID:24360837; null, systematic mutation set, increased sensitivity to the IC25 concentration of HCl relative to wt PMID:32670247
- CWH41: null, homozygous diploid, systematic mutation set PMID:24360837
- CWH43 (Cwh43p): null, homozygous diploid, systematic mutation set PMID:24360837
- CYC3 (holocytochrome c synthase CYC3): null, systematic mutation set, increased sensitivity to the lowest observed adverse effect level (LOAEL) of HCl relative to wt PMID:32670247
- CYC8: null, systematic mutation set, increased sensitivity to the IC25 concentration of HCl relative to wt PMID:32670247
- DBF2: null, systematic mutation set, increased sensitivity to the IC25 concentration of HCl relative to wt PMID:32670247
- DCW1: null, systematic mutation set, increased sensitivity to the IC25 concentration of HCl relative to wt PMID:32670247
- DHH1: null, systematic mutation set, increased sensitivity to the IC25 concentration of HCl relative to wt PMID:32670247
- DID2: null, homozygous diploid, systematic mutation set PMID:24360837
- DID4: null, homozygous diploid, systematic mutation set PMID:24360837; null, systematic mutation set, increased sensitivity to the IC25 concentration of HCl relative to wt PMID:32670247
- DIE2: null, homozygous diploid, systematic mutation set PMID:24360837; null, systematic mutation set, increased sensitivity to the IC25 concentration of HCl relative to wt PMID:32670247
- DOA4: null, systematic mutation set, increased sensitivity to the IC25 concentration of HCl relative to wt PMID:32670247
- DRS2: null, systematic mutation set, increased sensitivity to the IC25 concentration of HCl relative to wt PMID:32670247
- DUG2: null, systematic mutation set, increased sensitivity to the IC25 concentration of HCl relative to wt PMID:32670247
- ECM7: null, homozygous diploid, systematic mutation set PMID:24360837; null, systematic mutation set, increased sensitivity to the IC25 concentration of HCl relative to wt PMID:32670247
- ERG3: null, systematic mutation set, increased sensitivity to the IC25 concentration of HCl relative to wt PMID:32670247
- FAP1: null, systematic mutation set, increased sensitivity to the IC25 concentration of HCl relative to wt PMID:32670247
- FEN2: null, homozygous diploid, systematic mutation set PMID:24360837
- FYV6: null, systematic mutation set, increased sensitivity to the lowest observed adverse effect level (LOAEL) of HCl relative to wt PMID:32670247
- FYV8 (Fyv8p): null, homozygous diploid, systematic mutation set PMID:24360837; null, systematic mutation set, increased sensitivity to the IC25 concentration of HCl relative to wt PMID:32670247
- GAS1: null, systematic mutation set, increased sensitivity to the lowest observed adverse effect level (LOAEL) of HCl relative to wt PMID:32670247
- GCD10: null, heterozygous diploid, systematic mutation set PMID:24360837
- GDA1: null, homozygous diploid, systematic mutation set PMID:24360837
- GDH2: null, heterozygous diploid, systematic mutation set PMID:24360837
- GEM1: null, systematic mutation set, increased sensitivity to the lowest observed adverse effect level (LOAEL) of HCl relative to wt PMID:32670247
- GET1: null, systematic mutation set, increased sensitivity to the IC25 concentration of HCl relative to wt PMID:32670247
- GET2 (GET complex subunit GET2): null, systematic mutation set, increased sensitivity to the IC25 concentration of HCl relative to wt PMID:32670247
- GGC1: null, systematic mutation set, increased sensitivity to the IC25 concentration of HCl relative to wt PMID:32670247
- GIM5: null, homozygous diploid, systematic mutation set PMID:24360837
- GIR2: null, systematic mutation set, increased sensitivity to the IC25 concentration of HCl relative to wt PMID:32670247
- GON7: null, systematic mutation set, increased sensitivity to the lowest observed adverse effect level (LOAEL) of HCl relative to wt PMID:32670247
- GUP1: null, systematic mutation set, increased sensitivity to the IC25 concentration of HCl relative to wt PMID:32670247
- HAP3 (Hap3p): null, systematic mutation set, increased sensitivity to the lowest observed adverse effect level (LOAEL) of HCl relative to wt PMID:32670247
- HOG1: null, systematic mutation set, increased sensitivity to the lowest observed adverse effect level (LOAEL) of HCl relative to wt PMID:32670247
- HOM6: null, systematic mutation set, increased sensitivity to the IC25 concentration of HCl relative to wt PMID:32670247
- HSP150: null, homozygous diploid, systematic mutation set PMID:24360837
- HTA1: null, systematic mutation set, increased sensitivity to the lowest observed adverse effect level (LOAEL) of HCl relative to wt PMID:32670247
- HTL1: null, systematic mutation set, increased sensitivity to the lowest observed adverse effect level (LOAEL) of HCl relative to wt PMID:32670247
- HUR1: null, homozygous diploid, systematic mutation set PMID:24360837; null, systematic mutation set, increased sensitivity to the IC25 concentration of HCl relative to wt PMID:32670247
- IES2 (Ies2p): null, systematic mutation set, increased sensitivity to the IC25 concentration of HCl relative to wt PMID:32670247
- ILM1: null, systematic mutation set, increased sensitivity to the IC25 concentration of HCl relative to wt PMID:32670247
- ILV1 (threonine ammonia-lyase ILV1): null, systematic mutation set, increased sensitivity to the IC25 concentration of HCl relative to wt PMID:32670247
- IME4: null, systematic mutation set, increased sensitivity to the IC25 concentration of HCl relative to wt PMID:32670247
- KCS1: null, systematic mutation set, increased sensitivity to the IC25 concentration of HCl relative to wt PMID:32670247
- KEX2: null, systematic mutation set, increased sensitivity to the IC25 concentration of HCl relative to wt PMID:32670247
- KRE1: null, homozygous diploid, systematic mutation set PMID:24360837
- KRE2 (alpha-1,2-mannosyltransferase KRE2): null, homozygous diploid, systematic mutation set PMID:24360837
- KRE6: null, homozygous diploid, systematic mutation set PMID:24360837; null, systematic mutation set, increased sensitivity to the IC25 concentration of HCl relative to wt PMID:32670247
- MBA1: null, systematic mutation set, increased sensitivity to the IC25 concentration of HCl relative to wt PMID:32670247
- MCH5: null, systematic mutation set, increased sensitivity to the lowest observed adverse effect level (LOAEL) of HCl relative to wt PMID:32670247
- MID1: null, homozygous diploid, systematic mutation set PMID:24360837; null, systematic mutation set, increased sensitivity to the lowest observed adverse effect level (LOAEL) of HCl relative to wt PMID:32670247
- MIH1: null, heterozygous diploid, systematic mutation set PMID:24360837; null, homozygous diploid, systematic mutation set PMID:24360837
- MOT2: null, systematic mutation set, increased sensitivity to the IC25 concentration of HCl relative to wt PMID:32670247
- MRP1: null, systematic mutation set, increased sensitivity to the IC25 concentration of HCl relative to wt PMID:32670247
- MRP21: null, systematic mutation set, increased sensitivity to the lowest observed adverse effect level (LOAEL) of HCl relative to wt PMID:32670247
- MRP51: null, systematic mutation set, increased sensitivity to the lowest observed adverse effect level (LOAEL) of HCl relative to wt PMID:32670247
- MRPL16: null, systematic mutation set, increased sensitivity to the lowest observed adverse effect level (LOAEL) of HCl relative to wt PMID:32670247
- MRPL40: null, systematic mutation set, increased sensitivity to the lowest observed adverse effect level (LOAEL) of HCl relative to wt PMID:32670247
- MSD1: null, systematic mutation set, increased sensitivity to the lowest observed adverse effect level (LOAEL) of HCl relative to wt PMID:32670247
- MSH1 (mismatch repair ATPase MSH1): null, systematic mutation set, increased sensitivity to the lowest observed adverse effect level (LOAEL) of HCl relative to wt PMID:32670247
- MVB12 (ubiquitin-binding ESCRT-I subunit protein MVB12): null, homozygous diploid, systematic mutation set PMID:24360837
- MVP1: null, heterozygous diploid, systematic mutation set PMID:24360837; null, homozygous diploid, systematic mutation set PMID:24360837
- NHX1: null, homozygous diploid, systematic mutation set PMID:24360837
- NIP100: null, systematic mutation set, increased sensitivity to the IC25 concentration of HCl relative to wt PMID:32670247
- OCH1: null, systematic mutation set, increased sensitivity to the lowest observed adverse effect level (LOAEL) of HCl relative to wt PMID:32670247
- OPI6: null, homozygous diploid, systematic mutation set PMID:24360837
- OPI8: null, homozygous diploid, systematic mutation set PMID:24360837
- OST3: null, homozygous diploid, systematic mutation set PMID:24360837; null, systematic mutation set, increased sensitivity to the IC25 concentration of HCl relative to wt PMID:32670247
- OST6: null, homozygous diploid, systematic mutation set PMID:24360837
- PBS2: null, systematic mutation set, increased sensitivity to the IC25 concentration of HCl relative to wt PMID:32670247
- PDE2: null, systematic mutation set, increased sensitivity to the IC25 concentration of HCl relative to wt PMID:32670247
- PDR18: null, systematic mutation set, increased sensitivity to the lowest observed adverse effect level (LOAEL) of HCl relative to wt PMID:32670247
- PEP1 (type I sorting receptor): null, heterozygous diploid, systematic mutation set PMID:24360837; null, homozygous diploid, systematic mutation set PMID:24360837
- PEP12: null, homozygous diploid, systematic mutation set PMID:24360837; null, systematic mutation set, increased sensitivity to the lowest observed adverse effect level (LOAEL) of HCl relative to wt PMID:32670247
- PEP3 (tethering complex subunit PEP3): null, systematic mutation set, increased sensitivity to the lowest observed adverse effect level (LOAEL) of HCl relative to wt PMID:32670247
- PEP7: null, homozygous diploid, systematic mutation set PMID:24360837
- PEP8: null, heterozygous diploid, systematic mutation set PMID:24360837; null, homozygous diploid, systematic mutation set PMID:24360837
- PER1: null, systematic mutation set, increased sensitivity to the IC25 concentration of HCl relative to wt PMID:32670247
- PFK1: null, systematic mutation set, increased sensitivity to the IC25 concentration of HCl relative to wt PMID:32670247
- PKR1: null, systematic mutation set, increased sensitivity to the IC25 concentration of HCl relative to wt PMID:32670247
- PMP3: null, systematic mutation set, increased sensitivity to the IC25 concentration of HCl relative to wt PMID:32670247
- PMR1 (Ca(2+)/Mn(2+)-transporting P-type ATPase PMR1): null, systematic mutation set, increased sensitivity to the IC25 concentration of HCl relative to wt PMID:32670247
- PMT2: null, homozygous diploid, systematic mutation set PMID:24360837
- POP2: null, homozygous diploid, systematic mutation set PMID:24360837; null, systematic mutation set, increased sensitivity to the lowest observed adverse effect level (LOAEL) of HCl relative to wt PMID:32670247
- PRS3: null, systematic mutation set, increased sensitivity to the lowest observed adverse effect level (LOAEL) of HCl relative to wt PMID:32670247
- REF2: null, systematic mutation set, increased sensitivity to the IC25 concentration of HCl relative to wt PMID:32670247
- REG1: null, systematic mutation set, increased sensitivity to the IC25 concentration of HCl relative to wt PMID:32670247
- RGD1: null, heterozygous diploid, systematic mutation set PMID:24360837; null, homozygous diploid, systematic mutation set PMID:24360837
- RGL1: null, homozygous diploid, systematic mutation set PMID:24360837
- RHO4: null, systematic mutation set, increased sensitivity to the IC25 concentration of HCl relative to wt PMID:32670247
- RIP1: null, systematic mutation set, increased sensitivity to the IC25 concentration of HCl relative to wt PMID:32670247
- RLM1: null, homozygous diploid, systematic mutation set PMID:24360837
- ROT2: null, homozygous diploid, systematic mutation set PMID:24360837
- RPP1A: null, systematic mutation set, increased sensitivity to the IC25 concentration of HCl relative to wt PMID:32670247
- RRG7: null, systematic mutation set, increased sensitivity to the IC25 concentration of HCl relative to wt PMID:32670247
- RRG9: null, systematic mutation set, increased sensitivity to the lowest observed adverse effect level (LOAEL) of HCl relative to wt PMID:32670247
- RSM22: null, systematic mutation set, increased sensitivity to the IC25 concentration of HCl relative to wt PMID:32670247
- SAC3: null, systematic mutation set, increased sensitivity to the IC25 concentration of HCl relative to wt PMID:32670247
- SCW10: null, systematic mutation set, increased sensitivity to the IC25 concentration of HCl relative to wt PMID:32670247
- SED1: null, systematic mutation set, increased sensitivity to the IC25 concentration of HCl relative to wt PMID:32670247
- SHE4 (She4p): null, systematic mutation set, increased sensitivity to the IC25 concentration of HCl relative to wt PMID:32670247
- SIN3: null, systematic mutation set, increased sensitivity to the IC25 concentration of HCl relative to wt PMID:32670247
- SIT4: null, systematic mutation set, increased sensitivity to the IC25 concentration of HCl relative to wt PMID:32670247
- SKG3: null, systematic mutation set, increased sensitivity to the IC25 concentration of HCl relative to wt PMID:32670247
- SLA1: null, systematic mutation set, increased sensitivity to the IC25 concentration of HCl relative to wt PMID:32670247
- SLM3: null, systematic mutation set, increased sensitivity to the IC25 concentration of HCl relative to wt PMID:32670247
- SLM5: null, systematic mutation set, increased sensitivity to the IC25 concentration of HCl relative to wt PMID:32670247
- SMI1 (Smi1p): null, homozygous diploid, systematic mutation set PMID:24360837; null, systematic mutation set, increased sensitivity to the IC25 concentration of HCl relative to wt PMID:32670247
- SMM1: null, heterozygous diploid, systematic mutation set PMID:24360837
- SNF7: null, heterozygous diploid, systematic mutation set PMID:24360837; null, homozygous diploid, systematic mutation set PMID:24360837
- SNF8 (ESCRT-II subunit protein SNF8): null, homozygous diploid, systematic mutation set PMID:24360837; null, systematic mutation set, increased sensitivity to the lowest observed adverse effect level (LOAEL) of HCl relative to wt PMID:32670247
- SRN2: null, homozygous diploid, systematic mutation set PMID:24360837
- STP22 (ubiquitin-binding ESCRT-I subunit protein STP22): null, homozygous diploid, systematic mutation set PMID:24360837
- SUR1: null, homozygous diploid, systematic mutation set PMID:24360837
- SWF1: null, systematic mutation set, increased sensitivity to the lowest observed adverse effect level (LOAEL) of HCl relative to wt PMID:32670247
- TAF14: null, systematic mutation set, increased sensitivity to the IC25 concentration of HCl relative to wt PMID:32670247
- THR1: null, systematic mutation set, increased sensitivity to the IC25 concentration of HCl relative to wt PMID:32670247
- THR4: null, homozygous diploid, systematic mutation set PMID:24360837; null, systematic mutation set, increased sensitivity to the IC25 concentration of HCl relative to wt PMID:32670247
- TPD3: null, systematic mutation set, increased sensitivity to the IC25 concentration of HCl relative to wt PMID:32670247
- TRK1: null, homozygous diploid, systematic mutation set PMID:24360837; null, systematic mutation set, increased sensitivity to the IC25 concentration of HCl relative to wt PMID:32670247
- TRS65: null, homozygous diploid, systematic mutation set PMID:24360837
- TSC3: null, systematic mutation set, increased sensitivity to the lowest observed adverse effect level (LOAEL) of HCl relative to wt PMID:32670247
- VAC8: null, homozygous diploid, systematic mutation set PMID:24360837
- VAM10: null, heterozygous diploid, systematic mutation set PMID:24360837; null, homozygous diploid, systematic mutation set PMID:24360837
- VMA1: null, systematic mutation set, increased sensitivity to the IC25 concentration of HCl relative to wt PMID:32670247
- VMA10: null, systematic mutation set, increased sensitivity to the IC25 concentration of HCl relative to wt PMID:32670247
- VMA11: null, classical genetics, very sensitive to strong acids with a 10-fold lower IC50 to HCl than wt PMID:32670247; null, systematic mutation set, increased sensitivity to the lowest observed adverse effect level (LOAEL) of HCl relative to wt PMID:32670247
- VMA13: null, systematic mutation set, increased sensitivity to the IC25 concentration of HCl relative to wt PMID:32670247
- VMA16: null, systematic mutation set, increased sensitivity to the IC25 concentration of HCl relative to wt PMID:32670247
- VMA2: null, systematic mutation set, increased sensitivity to the IC25 concentration of HCl relative to wt PMID:32670247
- VMA21: null, systematic mutation set, increased sensitivity to the IC25 concentration of HCl relative to wt PMID:32670247
- VMA22: null, systematic mutation set, increased sensitivity to the IC25 concentration of HCl relative to wt PMID:32670247
- VMA3: null, systematic mutation set, increased sensitivity to the IC25 concentration of HCl relative to wt PMID:32670247
- VMA5: null, systematic mutation set, increased sensitivity to the lowest observed adverse effect level (LOAEL) of HCl relative to wt PMID:32670247
- VMA6: null, systematic mutation set, increased sensitivity to the lowest observed adverse effect level (LOAEL) of HCl relative to wt PMID:32670247
- VMA7: null, systematic mutation set, increased sensitivity to the IC25 concentration of HCl relative to wt PMID:32670247
- VMA8 (H(+)-transporting V1 sector ATPase subunit D): null, systematic mutation set, increased sensitivity to the IC25 concentration of HCl relative to wt PMID:32670247
- VMA9: null, systematic mutation set, increased sensitivity to the IC25 concentration of HCl relative to wt PMID:32670247
- VPH2 (Vph2p): null, systematic mutation set, increased sensitivity to the IC25 concentration of HCl relative to wt PMID:32670247
- VPS1: null, systematic mutation set, increased sensitivity to the lowest observed adverse effect level (LOAEL) of HCl relative to wt PMID:32670247
- VPS13: null, homozygous diploid, systematic mutation set PMID:24360837
- VPS15: null, systematic mutation set, increased sensitivity to the lowest observed adverse effect level (LOAEL) of HCl relative to wt PMID:32670247
- VPS16: null, systematic mutation set, increased sensitivity to the lowest observed adverse effect level (LOAEL) of HCl relative to wt PMID:32670247
- VPS17: null, heterozygous diploid, systematic mutation set PMID:24360837; null, homozygous diploid, systematic mutation set PMID:24360837
- VPS20: null, homozygous diploid, systematic mutation set PMID:24360837; null, systematic mutation set, increased sensitivity to the lowest observed adverse effect level (LOAEL) of HCl relative to wt PMID:32670247
- VPS21: null, homozygous diploid, systematic mutation set PMID:24360837
- VPS24 (ESCRT-III subunit protein VPS24): null, homozygous diploid, systematic mutation set PMID:24360837
- VPS25: null, homozygous diploid, systematic mutation set PMID:24360837; null, systematic mutation set, increased sensitivity to the IC25 concentration of HCl relative to wt PMID:32670247
- VPS27: null, homozygous diploid, systematic mutation set PMID:24360837; null, systematic mutation set, increased sensitivity to the IC25 concentration of HCl relative to wt PMID:32670247
- VPS28: null, homozygous diploid, systematic mutation set PMID:24360837
- VPS29: null, homozygous diploid, systematic mutation set PMID:24360837
- VPS3: null, homozygous diploid, systematic mutation set PMID:24360837; null, systematic mutation set, increased sensitivity to the lowest observed adverse effect level (LOAEL) of HCl relative to wt PMID:32670247
- VPS30: null, homozygous diploid, systematic mutation set PMID:24360837
- VPS34: null, systematic mutation set, increased sensitivity to the lowest observed adverse effect level (LOAEL) of HCl relative to wt PMID:32670247
- VPS35: null, heterozygous diploid, systematic mutation set PMID:24360837; null, homozygous diploid, systematic mutation set PMID:24360837
- VPS36: null, homozygous diploid, systematic mutation set PMID:24360837
- VPS38: null, homozygous diploid, systematic mutation set PMID:24360837
- VPS4 (AAA family ATPase VPS4): null, homozygous diploid, systematic mutation set PMID:24360837
- VPS45: null, homozygous diploid, systematic mutation set PMID:24360837
- VPS5: null, heterozygous diploid, systematic mutation set PMID:24360837; null, homozygous diploid, systematic mutation set PMID:24360837; null, systematic mutation set, increased sensitivity to the IC25 concentration of HCl relative to wt PMID:32670247
- VPS52: null, homozygous diploid, systematic mutation set PMID:24360837; null, systematic mutation set, increased sensitivity to the lowest observed adverse effect level (LOAEL) of HCl relative to wt PMID:32670247
- VPS53: null, systematic mutation set, increased sensitivity to the IC25 concentration of HCl relative to wt PMID:32670247
- VPS54: null, systematic mutation set, increased sensitivity to the IC25 concentration of HCl relative to wt PMID:32670247
- VPS60: null, homozygous diploid, systematic mutation set PMID:24360837
- VPS63 (Vps63p): null, systematic mutation set, increased sensitivity to the IC25 concentration of HCl relative to wt PMID:32670247
- VPS69: null, systematic mutation set, increased sensitivity to the IC25 concentration of HCl relative to wt PMID:32670247
- VPS8: null, homozygous diploid, systematic mutation set PMID:24360837
- VPS9: null, homozygous diploid, systematic mutation set PMID:24360837
- YBL083C: null, homozygous diploid, systematic mutation set PMID:24360837
- YBL094C: null, systematic mutation set, increased sensitivity to the IC25 concentration of HCl relative to wt PMID:32670247
- YDL041W: null, homozygous diploid, systematic mutation set PMID:24360837
- YDR455C: null, homozygous diploid, systematic mutation set PMID:24360837
- YGL007C-A: null, systematic mutation set, increased sensitivity to the IC25 concentration of HCl relative to wt PMID:32670247
- YGP1: null, systematic mutation set, increased sensitivity to the IC25 concentration of HCl relative to wt PMID:32670247
- YGR035W-A: null, systematic mutation set, increased sensitivity to the IC25 concentration of HCl relative to wt PMID:32670247
- YKL096C-B: null, systematic mutation set, increased sensitivity to the IC25 concentration of HCl relative to wt PMID:32670247
- YKL118W: null, systematic mutation set, increased sensitivity to the IC25 concentration of HCl relative to wt PMID:32670247
- YLR111W: null, heterozygous diploid, systematic mutation set PMID:24360837
- YMR320W (uncharacterized protein): null, systematic mutation set, increased sensitivity to the IC25 concentration of HCl relative to wt PMID:32670247
- YNL184C: null, systematic mutation set, increased sensitivity to the IC25 concentration of HCl relative to wt PMID:32670247
- YNR005C: null, homozygous diploid, systematic mutation set PMID:24360837
- YPR099C: null, systematic mutation set, increased sensitivity to the lowest observed adverse effect level (LOAEL) of HCl relative to wt PMID:32670247
- YPR172W (pyridoxal 5'-phosphate synthase): null, systematic mutation set, increased sensitivity to the IC25 concentration of HCl relative to wt PMID:32670247
- ZWF1: null, systematic mutation set, increased sensitivity to the lowest observed adverse effect level (LOAEL) of HCl relative to wt PMID:32670247

Phenotype: resistance to chemicals: decreased (hydrogen chloride)
Parent terms: is a resistance to chemicals: decreased
